Transcription factor: HSL1 (AT4G32010)
Species: Arabidopsis thaliana
Database: AGRIS AtRegNet

Confirmed direct targets, PMID 25533953 (1):
BLH3
